ZNF143 (part 4 of 4)
Homo sapiens, Harmonizome dataset ENCODE Transcription Factor Targets

zinc finger protein 143.  (NCBI Entrez Gene Database, 7702)

Link: http://www.ncbi.nlm.nih.gov/gene/7702
Set type: transcription factor
Association: target gene-transcription factor associations by binding of transcription factor near transcription start site of gene
Measurement: transcription factor DNA-binding by ChIP-seq

Genes, continued:
HTRA2, MIR4663, FBXO25, MYO15B, KSR1, CCND2, ACTA1, C4orf36, CDIN1, LOC100506844, PDCD7, NSG1, CDK2AP1, HSD52, GFM1, MIR548H4, CCDC185, NDUFA9, ARF6, MT3, FGFRL1, MUC1, MIR145, CDC40, FOXL2,
DCLK3, LMNB2, CASKIN1, CSPP1, ATP6V0B, ARHGAP10, MTMR12, CDCA5, NDE1, ADD1, GPR183, MRPS18A, APBB1IP, PPIE, DNM1L, POLA2, HEXD, EID1, DHRS4-AS1, DRG1, LFNG, PPM1D, CHRNB1, NOTUM, AAMDC,
POLR3E, MIMS2, CORO2B, LOC100130093, PAX7, DLAT, MSL3, GALNT14, CST9, LHX2, LINC00526, MIR1915, MIR3130-1, FBXO45, DMRT2, CHGA, EIF5, BMP8B, HMGN1, CALM2, FAM91A1, PARP1, DLGAP5, LOC100288842, PKIG,
MAGEB4, DYNC2H1, LLGL2, POFUT4, NXPH2, ATP6V1E1, PNO1, MTMR14, IRAK1BP1, ARHGAP33, MYH7, NATD1, ODC1, CEP295, COL22A1, MIR1470, EMX2OS, LOC100129138, ARMC7, MIR4497, DGKG, IGSF3, DCTD, IFT57, LAMB2,
PDX1, MCM3AP, C3orf22, IRX2-DT, CANT1, CDK3, LAD1, NEIL3, ATF3, AQP8, ANO7, NIPSNAP3A, LOC643923, LRSAM1, MIR532, AZI2, NDUFAF5, LAYN, AP3M1, TSLIG3C, KRT10, RMP64, GCN1, PLA2G15, NOVA1,
NAA11, COL18A1, GMFB, NFKBIE, MIR3150B, ADAM30, CD79B, FAM124A, BCAS3, FGF20, METTL18, KCNIP1, CDK19, MIR429, OTOP2, GGCX, PARD6B, GSKIP, BEX2, FAM216A, KTN1-AS1, ITPR3, MIR658, MIR3191, BRCA2,
NISCH, PRADC1, MOCS3, PLEKHB2, MDGA2, PEX6, CCND1, H4C16, LRRC43, ESPNL, MGLL, FRMD5, METRN, MIR1275, CUEDC2, MIS18A, GSTP1, LOC100507564, LRP11, MTDH, EEF1G, LIN7C, CEP135, ARF4, PCBP4,
MGAT5B, GMDS, HSPA14, LAMTOR3, FEM1B, NBPF1, CASP8AP2, PDCD4, LOC440028, PLCD4, KIAA0319L, CFAP53, ADORA2A, BCL2L12, LMBRD2, MOB1B, PRDM4, IGFBP2, DNAAF3, MIR4540, CMTM6, FOXS1, CENPB, PPP4R4, NRTN,
HLA-DQA1, CFAP119, LOC400620, APPL1, PMVK, LOC400958, ARL4C, CRH, AHSG, NDUFS4, GPATCH1, CD34, FASTKD1, KLHL30, PLA2G4C, PPM1G, BCOR, POLR2J2, ANKRD30BL, CYP4F8, BSN, MX2, HOXD4, EFNA4, IFT80,
CALHM5, CYP27B1, GABPB2, FNBP1L, OR1F1, MIR4652, FAM185A, CORO7, PHKA1, DUSP6, ARSK, MIR3665, MARCKSL1, DPH6, ASCC3, OASL, CACHD1, TMEM273, CCDC13, KIF21B, ELOVL1, EIF2B5, CPSF2, NEURL4, FRMD4B,
ADAP2, C9orf72, ABO, AQP3, NPHS2, PARP12, INPPL1, NUDT12, DNAJC3, AIDA, FOXJ1, DDIT4, DENND5A, CAT, MGAT2, PLSCR3, COL4A4, LACTB, LOC100288911, DGKQ, ABCA15P, CYP26B1, MIR1915HG, HBG1, BIRC5,
ADCY1, C10orf105, IL32, PINK1, CA4, ADGRG1, KANSL1L, CDH10, DKK3, PIGM, JMJD7-PLA2G4B, MORN1, ATP5F1B, PLEKHH3, FUNDC1, ARMH3, DIS3, NAALAD2, ACSS3, AMDHD2, GLB1L2, DDIAS, CDNF, DDX31, PIK3R6,
FCHO1, DELE1, PEMT, C20orf203, AKR1B15, ITGA6, PDCD1, AP4M1, AOC2, PDE8A, CEP72, BRK1, POLRMT, HOXC6, NAT9, ARPIN, KLRC4-KLRK1, C10orf95, IL13, EXD2, ABCC10, CKAP5, PCNX2, HAPLN4, NCAM2,
NCEH1, ATG5, LTF, AZIN2, BTAF1, LOC149950, MYBPC3, C3, C14orf180, CEP63, ATOSB, GOSR2, HMGA1, KCNJ2, LINC02908, AXDND1, ARHGAP23, EXO5, MRPS26, NETO2, LNX2, PAIP1, KARS1, LRRC34, FAF1,
KIF18B, CNST, PGLYRP2, MIR412, GPATCH2, COX6A2, MIR4727, ASPNAT, GATM, ARPC4-TTLL3, GSDMD, COL5A2, FLJ40194, FOXD2, FRZB, BBOF1, LARS1, PAK1IP1, METTL9, LTO1, MUC12, MEX3D, DNAJC5B, OR2L13, JOSD1,
BIRC7, BPNT2, CENPT, NEBL, OMP, THAP12, PCGF2, GFPT2, F13A1, MCRS1, KCNC4, NXPH3, ANAPC7, NMS, DCAF4, FCHSD1, CHEK2, FKBP9, KBTBD13, COMMD10, LTAP1, CBX3, PDZD8, HTT, JMJD7,
LRRC28, ACO2, IGF2, ATP5ME, CRTAC1, KCTD17, GRHL3, IL15, NCF2, ABTB2, NLE1, LIX1L, MAP1LC3B, BAG2, FRA10AC1, KDM3A, NKX3-2, BORCS8, FAM3A, KLF7, PKDCC, BNC2, HOXA9, HTATIP2, MRPS5,
MIAT, COG5, LINC00472, MED14, LOC100131347, NRXN3, CDKL1, LRRC59, HYOU1, HSP90AA1, PCDHB11, P2RY10, HMHB1, PNKP, CD9, GALK2, C21orf91-OT1, GRM3, NHSL1-AS1, KCTD20, GAS2L1, CBY1, ARID1B, ASCL4, MRGPRE,
DUSP29, GOLT1A, ALDH3B1, NFIX, ITPRIP, GPR68, FBXO34, NIPAL1, FKBP1B, BCL2L2-PABPN1, MIR4678, DSP, ERBB4, H3C8, KRABD4, DTWD1, MIF, GLO1, LRRC8A, MIR3150A, COLQ, CACNB3, FOXC1, LOC643770, DAAM1,
IFT122, AKAP7, EFTUD2, CCNT1, PABIR1, ENC1, FBN2, CERS1, GM2A, NEURL1B, NAV1, ANXA6, LOC374443, LRRTM1, BET1L, HIF1A, PIGO, BEGAIN, FAM193B, MED17, GAS2L2, ATOSA, MIR4262, CYSRT1, CNNM2,
MIR4724, IRF2, KLC4, KAZN, MIR3130-2, PPIF, HIPK1, ANKRD50, PCSK9, PKNOX1, DDRGK1, ATP5F1E, KANK4, MIPEP, GH1, HCFC1R1, LY86, MSH2, HARS1, CCNE2, ACTN3, ARHGEF10L, FLJ36777, KIF23, CGGBP1,
GPR160, FSCN3, CLN3, HSPA9, PCDHB4, ACTL9, DCP1A, LRIG3, LANCL3, IGDCC4, ARL2, INTS4, LURAP1L, GPAT3, GORASP1, MGAT3, APLF, CHCHD10, KIF26B, CPLX1, PCGF6, MT1H, KLF3, ABCE1, MIR3622A,
POU4F2, NNAT, CSAG1, GTF3C2, PEAK1, MTSS1, NPLOC4, MIR604, KIF22, ATP5IF1, NAP1L4, AGPAT4, PNCK, GAL3ST3, DTNB, MRPS9, KCMF1, MAML3, HDDC3, LINC02909, BAIAP2L2, NUDT4B, GUK1, DHX58, MYO6,
NLRC4, MOSMO, DORIP1, LOC554223, VSIR, CEND1, ITGB7, IKZF2, MIR3935, ALDH6A1, DHRS12, HSPD1, CTNNBIP1, NMUR1, FAM167A, ADD3, KRTAP7-1, NOTCH2NLA, GTPBP2, KATNAL1, MAST3, PRAC1, BLVRB, DNAAF4-CCPG1, PPP2CB,
MIR1237, JRKL, AQP4-AS1, EXOC2, PHRF1, ISX, KRABD3, PGLYRP4, DDX12P, ARHGEF7, GPR179, LOC113230, MAP2K2, B3GALT6, DPCD, ENTREP3, ELMOD1, BLM, AK7, DDX6, CRB2, POFUT2, BICC1, LHFPL5, CLVS2,
GBE1, LINC01600, KRTAP10-4, ARHGEF11, PLIN3, MCM3, HSD17B1, C11orf24, CZIB, MTX2, KMO, FGF10, CDK5R1, NDUFC1, KCTD7, EIF2B3, USF3, SAXO5, ISLR2, NID2, DCAF16, GPHRB, KLRC2, ACSM3, ADIRF,
COL9A3, FGF14, HBA1, KCNC3, OPN3, DKFZP434A062, MRPL19, ECEL1, CSTF3, AMOTL2, ANPEP, AASDHPPT, KIF13A, CTTNBP2, APOM, LOC100287792, CDC6, DQX1, DOCK8-AS1, PRKAR1B, MIR4795, HLCS, PDLIM1, FAM81A, EEF1B2,
BCS1L, FUT2, MINK1, BAX, TEX56P, MIR1260B, EAF2, MAGEA12, GOLGA1, IDH3G, BRF1, GEMIN2, HECTD2, DCAF10, GAK, KIFAP3, CDKN2A-AS1, C2CD4D, FGGY, PCDH15, KHDRBS1, PDGFD, P3H2, PHLDB1, LMCD1,
NDC80, VCF1, NFKBIB, ITPK1-AS1, IDO1, NCS1, MARVELD3, MRPS17, BCL9L, PNOC, TMEM267, FBXO30, MDH1B, POPDC1-AS1, OTP, GDAP1, MBTPS1, BAG5, DRC12, MRGPRG, PCDHGB5, GATA3, AVPR1B, BICDL3P, EXOG,
MMRN2, MIR3928, DUSP12, ASNS, FOXRED2, B3GNT1, MIR3190, ANXA2P2, MIR648, MAP3K2, CYP4F12, CDKN1C, LRRTM3, GAS2, PIGZ, CEP170B, PARD6A, CHRNA7, PCDHA8, MRGPRG-AS1, DHX36, MFSD6L, FBXL3, EPHB2, PODNL1,
MIR4781, FTSJ3, NRDE2, PHKB, LYRM2, BPIFB6, CARD11, LRG1, MIR4420, KIAA2013, DYRK2, ACP5, MIR4493, CHRDL1, NKIRAS2, FST, DFFB, MTERF1, DUSP18, ANKK1, NAIF1, PPP1R7, CDC42BPA, PHACTR3, TLCD3B,
H2AJ, CCDC106, EPHB4, ERCC6L2-AS1, MYBBP1A, MAPK15, FBXO43, NFKB1, ADCY2, ASAP3, LPIN3, KLHDC3, BRIX1, LOC100132891, PEX11A, MIR4442, NEK5, COL27A1, PHF2, PI4KA, IFFO1, ITGB8, GMCL1, ING4, NLGN1,
NEUROG2, FRS2, ARMCX6, HLA-E, CSF2RB, LOC729970, FHL2, PDIA6, HOXC10, HUNK, FKBPL, DES, NKX6-3, HNRNPR, NEURL3, GHR, PEX13, PRH1-PRR4, MIR4669, PLOD2, HAGHL, NAA38, BICDL1, FOXP2, MSL1,
MIR3913-1, EMILIN2, AMOT, HSBP1L1, ERGIC3, DAZAP2, CNOT1, MAP3K6, CDH4, GUCD1, INPP5J, IMPA2, CYB5R2, CAPN7, FBXO6, DSTN, FGF14-IT1, LIAS, HEBP1, LOC100289361, ACTG2, NALF2, ASB12, PCDHGA11, NOA1,
LINC01590, ACAP2, LOC642852, FLJ21408, AFAP1, PLCD1, FBXW4, MFAP1, LZTS3, ALAS2, L2HGDH, NUFIP2, GDAP1L1, HTR2B, VPS35L, TSLIG3B, STMP1, ACTN4, HYCC1, C3orf18, PCDHB3, MDN1, MUC2, MYO3A, LCLAT1,
PEAR1, AKR7A2, HEY2, ATRN, CNPPD1, GSC, RIMOC1, PARP11, CSTB, COX19, FOXL2NB, CXADR, PLXNB3, NFS1, ARSB, JPH4, C2CD5, LGALS7B, IGF1, NPAS1, REDIC1, LRRC8C, GPX3, MIR129-1, APOLD1,
CFAP95, CD68, MIR33B, ISYNA1, MIR152, CXorf38, CLEC16A, CEACAM8, CSNK1G1, ACBD3, CCDC121, MIR29A, PMS2P3, NPR3, LOC100289511, DPH7, COLEC10, CPSF3, ARID3C, CECR3, MIR1250, IPPK, NEK1, C1orf50, CALCA,
CCNL1, ANTKMT, CDC37, ASB3, NMRAL1, ASTL, TSLIG2, ADRA1A, GRK4, CHRNB2, IL1A, NPRL3, FTH1, MEIOC, ADPRS, SNU13, PCDHGC3, GRIK1-AS1, NMB, ATG14, AP1M2, NDRG4, CALHM6, LOC100130417, IMMP2L,
CCDC163, CRISPLD1, C11orf58, CCDC150, EML6, CDK11B, F2R, MIR132, CD52, ANKRA2, ENY2, FNDC5, OSR1, DMRT1, GK5, MATN4, MIR1-1HG, MIR2110, CCDC38, CXCL5, GTPBP10, ACTN2, NELFCD, NPEPPS, ASB16,
MIR4779, CREBZF, GPR139, NQO1, GSPT1, COL7A1, NCAPD2, CDCA2, CD274, LOC284009, NELL2, FETUB, C2orf15, FA2H, FOXK2, CAMK2G, MATR3, OR2A14, FAM234B, GPR85, PQBP1, NUP188, BLZF1, B9D2, KBTBD2,
PHF10, MIR138-1, AR, KHDC4, ZNG1A, ALG9, ACTR3, CTU2, MIR646HG, ADGRF3, NEK8, CCDC85C, H1-10, ARHGAP8, MLYCD, NUF2, MED20, ITSN2, DUSP4, COL21A1, ILK, ITFG1, PRORP, KLHDC10, MORC3,
ADRM1, HMMR, ARFGEF2, ETFB, MRPS16, PGAM1, OR4D5, MIR101-2, HTR1B, APPBP2, PEX2, ANKRD18DP, KCTD8, ARAP3, HAPLN3, MIR4738, FLJ44511, PHF14, MIR543, EEA1, CHCHD6, MIR942, KLF9, CAPN5, CCDC85B,
LTBP2, CEP104, PANK1, EFNB3, MCC, MYORG, DRC2, EDRF1, EIF3H, PDCD10, PBRM1, EID3, PAGE5, LINGO1, CREM, LRCH4, MGC12916, KCNH6, HDHD5, ALDH1L2, AURKA, LDLRAP1, FAM117B, IP6K1, AGPAT5,
CSAD, MIR4785, GLIPR1L1, LRIG1, BCL2A1, CRYBB2P1, ALKBH4, ANK1, ENO2, IRF6, FCN3, ACTG1, FOLR3, CCNC, FOXE3, HNRNPA1, GRM7, PPP1R14A, NOXA1, FTCDNL1, ATF4, PHTF2, MIA2, C1D, CTNNAL1,
PIGF, LRFN4, MBIP, LYL1, CIAPIN1, MIR125B2, TMEM250, GAR1, DSCR9, PPP2R2A, MTHFR, GGTA1P, ORAI2, PAM, ELOVL4, C1QBP, CHAF1B, GBA2, FBXO11, DDX43, CTSK, BLTP2, EML3, MPP2, CXCL6,
CFAP210, LIAT1, DVL3, LINC00235, FLRT2, HNRNPLL, CCDC112, MST1, FPGT-TNNI3K, KDELR3, NLGN3, PCNX1, DNAH9, PELI3, HNRNPA3, IPO11, NIM1K, FKBP1A-SDCBP2, FRG1, HIGD2B, PARK7, ANKRD20A2P, HSD17B6, ATP5PF, TEPSIN,
H2AC12, MIR146A, IL4, ALDH1A3, COX17, PCDH9, PITPNB, ARMCX2, LIMK1, MRM1, GABRB1, MIR1914, AJAP1, GALNT11, NT5DC3, C11orf96, POLR1B, INTS2, LRRC40, FOXK1, BTBD1, LY6K, CCDC148, FAM218A, GAREM1,
DALRD3, IKZF1, CHST3, JAML, PLEKHF1, CCNJ, GLOD5, ARID5A, MTHFD1L, CCDC43, PSME3IP1, ACTR8, CER1, IFIT1, BFAR, RAB5IF, CREBRF, PER3, FKBP5, B9D1, BTBD3, JAZF1-AS1, PCCB, GJD2, MRPL44,
TEX55, MAN2A2, PHYHIP, ANKRD20A11P, ITGA8, PPIB, GTPBP8, LOC100129620, PFDN5, HGS, MIR4330, PAFAH1B2, MIR130B, KDF1, DDX10, PCDH7, LTV1, HNRNPM, IPO13, HOXB9, C21orf58, GRHPR, NRBF2, KCNAB3, KCTD9,
CRCP, INIP, ATP9B, KRT33A, CCDC171, DNAJC27-AS1, PKIB, NAP1L3, AMFR, MARCHF1, GNAO1, EXOC3-AS1, FLVCR1, MSMO1, C6orf118, HTR1E, MEN1, ANP32E, IGSF9B, ATP5MC3, GABRB2, CFHR4, PARN, MIR410, P4HA1,
CIROZ, GDF9, MMP7, GPR132, EIF2D, ATP6V0E2, OPN5, FOXI2, C11orf71, MIR330, IL17D, PIGT, HMCES, KLF1, DNMT3B, COX10, NRGN, LMAN1, ATP11A, DAAM2, MANBAL, BAZ1A, BCAR1, DDX25, ACADSB,
LRP1, MIR4687, ADRA2C, LINC02875, CDK14, GPSM1, ACOT9, CXorf66, PGAP2, GUSBP1, NFIC, OLIG3, POLR2D, ANG, POC1A, MED8, ACOX3, LOC100132352, LINC02381, H4C9, MPHOSPH10, ALDH9A1, EPOR, PPP4C, CCT3,
NWD2, PRC1, MIR1468, CEACAM5, MYO1D, LOC285847, AGER, MAP1LC3B2, MVP, ACTL8, OPLAH, DNAAF19, LASP1, GJA10, AAR2, LINS1, MORN3, COX6B1, MIR4479, CHST13, CD27, EREG, DDX60, COPZ2, CGREF1,
MX1, GALR3, PRPF19, FBXO27, MAGI1, NES, GRPR, CNTN4, NAA30, APOBEC3H, DHX30, FAM20B, OXSR1, CD2BP2, COMMD9, ELL2, MED31, HOXA11, PAFAH1B3, KCP, DNAJC10, ANKRD12, PHETA2, MAN2B2, CTSH,
OXSM, GNA13, CPLANE1, FOXP1, CERK, BSDC1, AGAP2, ARL6IP1, CMYA5, MAP9, MARCHF5, GRIA2, CXXC5, EDF1, MAB21L2, PPP1R26, CRTC2, CD55, FSTL3, MIR3175, HLA-H, ESAM, GRN, ITGB1, LOC648691,
HSF2, PLXDC2, CAPZA2, H3C3, GPRC5A, PDCD11, N4BP2, IL2RB, PHF12, C14orf93, BRD8, NOTO, AKAP10, CAP2, ACTB, MSH6, F10, FAM201A, LINC00339, IKZF3, PAX5, CSTF1, INO80C, ADCYAP1, CPNE4,
BIK, NDUFB7, ETS2, PRAC2, FABP5, PAWR, PNMA2, MT1DP, LOC100133315, ANKH, KCTD16, ENTPD6, ARFRP1, PITX1, FGF18, MIR4732, EEF1AKMT2, ALCAM, PLEKHH2, PCGF1, CYYR1, CHRNG, CNOT3, OAS2, L3MBTL3,
NDUFA7, ITCH, DEUP1, KIAA1614, MIR3197, FAM110D, NBPF3, CFAP36, EZR, GFI1B, MACROH2A2, G6PC3, MERTK, MIR124-2, CEBPG, BICRA, MIR3185, ELMO2, ALG1, TMEM266, GALNT18, MIR92A1, NRP1, DHX9, ID2,
NDUFA1, DLEC1, LOC100134368, DNAJA2, PLEKHA6, KCNG1, BCL2, NKX2-5, PHF20L1, MESP1, DIAPH3, GZF1, ABLIM3, TMEM132E-DT, PCDH17, HINT1, CFAP70, HDAC2, KIAA1328, ACTR1A, DDAH1, NDUFB1, MIR659, MTFR1L, FSD2,
GDPD3, DIO3, APOBEC3G, CTSD, PPTC7, PPAN, KLHDC2, GREM1, CASC15, MIR3940, PKMYT1, ATP5MJ, CRLS1, GUSBP11, NIT1, CST3, CHORDC1, GMEB1, HNF1A-AS1, CLMP, IFI27, PDE9A, MAGI3, INTS10, ORC5,
ATP5F1C, INTS6L, BRINP3, EPS15L1, HOXA13, PLAAT2, BCR, FIRRM, LOC143666, C1QL2, POU2F1, FAM168B, CHRM2, KDM2B, IFT27, NPY, FUCA2, PDXP, MIR4761, BARD1, HACD3, KIF15, CAPG, LOC100272217, CENPS-CORT,
GPKOW, MNAT1, PABIR3, MMP25, MEF2A, CIART, TLCD3A, H1-5, HAPSTR1, ADGRA1, NMT1, ATP13A2, CCR7, BAIAP2, AAA1, IFNG, LOC100505549, C3orf52, ADAP1, BCL11A, LRP6, CDC42EP3, FAM13C, PPM1L, MIR4453,
MRPL38, PKP4, NANS, MCMDC2, HTR3B, ELMO3, PLEKHM2, ANKRD18A, PLAGL1, NPPA-AS1, MIR578, FSTL5, CDKN3, LOC344967, NUP107, GPR155, NID1, CUX2, PCDHGA2, DYNC1LI1, PANK3, HCRTR1, DSCAM, IRS4, SHISAL1,
LRP3, PAN3-AS1, MUTYH, DLX5, ATG3, MELTF-AS1, INTS5, ERMP1, AGFG2, CIP2A, CD83, IDS, AP1S2, PMS1, MIER3, CR2, MYO9B, INO80, MOB3B, OAS1, HSPB2-C11orf52, NT5DC1, PCDHB1, OSCP1, BCAS2,
GUCY1A1, B3GLCT, LOC643339, CST6, BMI1, MIR3131, MIGA1, EDEM1, FHOD3, MIR4469, MOB1A, MEMO1, MIR4252, LOC100130880, MUC17, HUS1B, NCBP1, LINC01588, PIGB, PPP1R3C, C7orf57, ACBD5, NRG3, ACADL, BAMBI,
MAP3K8, CCDC169, CHN1, IGLL5, HSPB1, MIR4633, MEI1, NANOS2, CREG1, AGRN, PHC2, PCNX3, MTRF1, HACD4, CALCOCO2, MRPL10, ECPAS, MIR4690, FTSJ1, KDR, RAMAC, NDUFA12, NADK, ADCY5, PPP1R27,
AP3B1, HK2, FSD1L, LYPLA1, LOC100130950, NEDD9, BSN-DT, FKTN, MOB4, ARHGAP39, PABIR2, ELL3, GBP4, ENTPD7, HPS5, NIP7, PRKCSH, FAM199X, PRDM12, ANKRD20A1, NFXL1, MANSC1, ADGRL1, HDAC7, COPA,
CUTC, GABRA5, AGTRAP, PRKD3, LOC100132356, LIN7A, DGLUCY, FAM221A, POLR2E, AASDH, ALPK1, BCAT1, BZW2, AMIGO1, CNTD1, EXTL3, PAX8, ADM5, IPO5, GUCA2A, DERL3, CCDC47, LGALS2, GAS2L3, OR4N5,
PGF, ANK3, KANK1, MCM4, NPPC, BHLHA9, FADS3, BORCS8-MEF2B, CCDC120, EEF1A2, CRMP1, NECAB2, PITX3, LINC00313, DNAJC9, DSC1, JPT1, ADAMTS2, LAMC2, DDX21, COMMD1, NRAS, MACROH2A1, MRRF, DNAJB8,
GPN2, ACTC1, ERC2, HNRNPKP3, FOXG1, LENG8, DCAF4L2, FUT9, LINC02913, CFAP97D1, PLEKHD1, PIPOX, MAT1A, EPS15, FBXO39, HAR1A, CLN8, LOC100128239, EPN2, NDUFA11, ATP1B3, CELSR2, HDIP1, ANKRD11, CHRNA6,
PAX2, FAM177A1, NME9, CYP2U1, CFL1P1, NUP54, IL10RB, CDC42, GNPTAB, MAN1C1, KAT7, NECAB3, FICD, IK, FBXO3, CADPS2, MIR369, KCNQ5, HS2ST1, DCAF13, CBX8, NPAP1, BRME1, PADI4, MRPS28,
PPM1N, IPO8, CSTPP1, FOXA3, MEIS2, MIR636, MPHOSPH8, KAZALD1, PROKR1, AGO1, ADAMTS15, TEKTL1, COG7, BNIP3, MIR589, GRSF1, CEMP1, ANKLE1, DHCR24, DRD2, CFP, PAPSS1, MRPL34, ATP6V1C2, PHF1,
MIR933, NUMA1, RLIG1, SHLD2, HEXA, COQ8A, NEUROD4, ACKR3, MIR4311, PPM1M, ACY1, DMWD, LINC00160, FAAP20, KLHL27, MINDY1, CFLAR-AS1, SACK1G, NKX6-1, DNAI7, MAP2K4, CLDN2, GGH, LOC155060, MIR192,
CHMP6, MIR4322, ADSL, ALOX12P2, BCL2L11, POLR2J, EVI5L, CBX5, ARL11, KIAA1549L, HMBOX1, MIR548Z, GTF2IRD1, MBNL3, KCNN2, POU3F3, CALM1, MASP1, GPX4, H2BC4, PLPP2, ITM2B, PAH, GRM4, RIPOR2,
MAP6, AIF1L, LOC100270804, HOXA5, IER5L, NCR3LG1, EPC1, ACHE, KCNG3, CCDC167, POU5F2, CD109, ADAMTS4, TENT4B, PPL, NFKBIL1, MAL, LSM10, DMXL1, NBAS, CSK, OR2C1, NSFL1C, LOC285626, LOC730101,
PPP3CA, BABAM1, APOA5, CCL8, NADK2, ARHGAP20, KCNB2, NDST3, NR2C2AP, EIF2AK1, GOLM2, ADARB1, KBTBD7, HOMER1, NME1-NME2, LRR1, PPP1R3F, CRYZL1, DENND1A, ANKFY1, DBI, LPAR5, MIR4514, ICA1, OSBPL6,
FAM114A2, DOK3, COA7, NR5A1, OAT, ARMCX3, XTBD1, KRAS, EIF5B, KYAT1, C12orf56, CCT6B, EXT2, IL10RA, CETN3, ATP10A, HNMT, INTS13, MIR762, JMJD8, MICAL2, CSNK1G3, M1AP, HIF1AN, MAML2,
MIR101-1, GLG1, PAX9, AQP10, AASS, AWAT1, NUDT16L2P, CCDC124, MRGPRX4, NDUFA13, CDKL5, ATP6V0D1, ALG10, MICOS10-NBL1, CD300A, FKBP15, B4GALT1, EMC6, NMRK1, GPR37, CDKN1B, LOC100130451, NDOR1, CCAR2, ATRAID,
KCNK13, C19orf12, C1orf141, PPP2R3B, ANKIB1, KRT18, JADE3, DIABLO, MIER1, MACF1, CRY2, CCDC22, MUC20, H2AC16, FEV, HELT, DENND4B, PEBP1, GAS1, LOC440461, CMTM3, GPBP1, KIF13B, MDK, HTR7P1,
DCANP1, ASGR1, CENPI, RTL8A, CRTC3, ETFA, HS3ST1, ADAMTS6, KLHL14, PEX39, MAP2K5, ABHD15, IFNAR2, C1orf210, MIR718, ALPL, ANKRD13C-DT, CD59, LOC100128164, DMAC2L, HEBP2, CRHR2, KDM4B, MIR2861, ANOS1,
ANKS1A, EPS8, LOC200772, CBFB, MT1M, MYL4, CHD3, DENND10, RELCH, C12orf57, PDSS2, ENHO, FRMPD1, ABCC3, DKC1, PARD3, LPA, ELFN2, GABRD, CEP89, GRIK4, NDUFB4, PLS1, HCFC1, ESCO2,
GNS, ABHD13, CNRIP1, MAP2K3, H19, BACH2, NFATC2IP, DIDO1, DAP, GLYCTK, FOXA2, LSM11, MYCBPAP, HS3ST2, BTBD19, LINC00471, CD48, HCN3, DCAF7, DIP2A, DEPDC5, CNOT10, ARL2BP, GNB1, PNMA8B,
GYS1, MPND, HJURP, NUFIP1, CBLB, CHI3L1, ECE1, KIF9, H2BC13, CFH, FAM234A, MTTP, KBTBD6, MIR4646, PRKCD, CCDC71, FHOD1, FKBP4, HR, CLEC1A, C19orf44, ATPAF1, ADRB1, DNAJC16, MXD3,
GLRX2, PCMT1, GBA1, KDELR1, LMAN2L, PRLR, CILP2, LIPC, LRRC37A3, MOB3A, CLDN23, DDX55, FOXO1, JUNB, CTSB, MTRR, PREP, HAUS5, MED13, MMGT1, CHD1, PDZD2, LRP5L, NAF1, MIR4470,
FMO5, MIR3679, PJA1, HAT1, CAPZB, ART5, CEP55, ARGLU1, EMC9, DCUN1D4, GLT8D2, GNA12, LOC257396, CTC1, PRIM1, NPDC1, NRBP2, IER2, EPS8L3, LINC00092, ARRDC1-AS1, PA2G4P4, MIR4634, FAIM2, IGSF1,
GPD1, CABCOCO1, DNER, ADAMTS9, ARHGAP22, MIR4436A, PRKD1, RTL6, PMFBP1, EIF3J, LKAAEAR1, NKX2-2, DNAH10, BCDIN3D, CGN, GFPT1, ISG20L2, GYPA, C3orf49, PDK4, PLXNA4, ATP5PB, CLEC14A, KAT5, DOT1L,
MCRIP2, MOSPD3, FBXO10, IAH1, NT5M, DNAH7, ARMC1, CSMD1, HIPK3, ARPC3, CYB5R1, COPS3, IMPDH2, BORA, LINC00244, ATM, FAM89B, EIF4H, POLH, MMP11, NPAS2, NNT, PLAA, ATP5MC1, MIR320B1,
MIR4273, OCRL, NDUFA5, GOLPH3L, MED27, BRWD1, ASAP2, ERICH3, FFAR4, MMAB, HIBCH, OGFOD1, CUX1, GTF2A1, PACSIN2, PAMR1, FBXW2, KHSRP, KCNQ1OT1, NYAP2, DCAF6, AP2A1, ERMN, DFFA, NXF1,
PLEKHG7, LOC100130238, PAX6-AS1, HOOK3, HDAC8, NCALD, DCTN5, CAMLG, BACC1, ALKAL2, KLF11, FAM86B1, ATP5MF-PTCD1, PNMA3, CHGB, GRID2, KANK3, CXCL3, IFT38, PDIA4, MAMLD1, CDH8, PCDHGA12, FBXO22, DAND5,
FAM86HP, DCTN6, LCK, ABHD8, CRADD, FBXL7, DHRS4L1, NME2, NR1H2, DRD1, FREM3, ADORA2A-AS1, PALS2, MIR3663, ETFDH, MIR4258, CA14, NELFA, EXOSC5, FNIP1, ANKRD13B, GOLGA4, EDIL3, MIR3907, NOTCH3,
MYO1E, ABCB7, MTRNR2L1, HLA-L, PCSK1, PML, GNAI3, NUCKS1, METTL2B, MUCL3, MIR3153, NFATC3, DPP4, METTL8, LDLRAD1, ANKS1B, CORO1A, PAQR3, CTNNA2, CALR3, BEST4, HSD17B11, BAZ2A, G3BP2, MRPL36,
PHETA1, FBXW11, CCL22, BPI, CERS4, ATP6V1B2, NFYA, SVBP, LOC100379224, CFAP161, AKR1C1, H1-1, PCSK4, MIR4472-2, ADCK2, APBA2, MRPL9, CRBN, FLJ22184, ANAPC10, AMPH, DIS3L2, PCED1A, DNAJA4, PLPPR3,
PGA3, ABCG4, LOC389705, MMP14, KIF18A, NRBP1, ARHGDIA, GGA1, P2RX5-TAX1BP3, STN1, ATN1, KIAA0319, GORAB, PCDHGB2, MIR613, MTRF1L, P2RY6, EPHA2, ENPP1, MTA1, ERI3, PFAS, MAGEL2, CTDSP1, GPR39,
JAZF1, POM121C, POLR1G, NKX3-1, ATP8B5P, ISL2, PALM2AKAP2, MAST1, KLHL33, ADCY8, NUMB, ADGRB2, FIGNL1, AGT, METAP1, MT2A, NEFL, MIR4632, EVC2, FOXJ2, GANAB, NUP85, CSF2RA, C1orf226, GGT7,
HERC5, GOLGA8B, MAFG-AS1, JAK2, NECAP1, MIR365A, PLCB2, LOC100506548, MYL5, ELAVL1, LOC644838, ZNF473CR, MIR3155B, NT5C1A, JHY, C1GALT1, FLJ37035, CDCA7L, HEXIM1, DPF3, CLIP3, BLNK, FAR1, MRPL33, LRRC2,
MIR1908, DARS2, MID2, FAM120AOS, LOC100270746, CTNNBL1, ABTB3, CAMK1D, GPATCH8, DNAJC15, NUP37, CABIN1, OTUD1, MMS19, CISD3, MIR937, ARL10, PLSCR2, CXCL16, CCDC92, CDH13, SNHG29, MIR4726, DIP2B, CALD1,
CYFIP2, EFNA5, CLU, ENKUR, HNRNPA2B1, LRRC71, FAM169A, CDKL4, H2BC6, CHM, CILK1, IL6ST, CDH3, CERS5, EXOC7, PCDHB18P, AFDN-DT, ANKEF1, EPB41L4B, HMGB1, HPGD, GCAT, PDK2, KLK4, LOC100630918,
LOC100507377, DHX37, LOC286059, BMP6, MIOS, AGTR1, CCR8, DUSP26, GPR62, MIEF2, FHL3, MIR4790, PLA2G6, AP5Z1, NABP2, IER3, PCOTH, H2BC21, CLK4, CLUH, LOC63930, ORC3, DRC7, LHX6, CLDN4,
P2RX4, GPX8, COX16, GLYR1, FBXO9, GRM6, METTL1, MTERF4, PNPLA3, CAMKK1, HOXD13, COMMD6, DTD2, DBR1, MUCL1, C18ORF21, MAMDC2, LYSMD2, MIR1539, C5orf15, MUC5B, CFAP92, MFN1, MPZL2, PCDHA10,
MAP1LC3C, NRXN2, PPDPF, DKK1, ISOC1, BTN2A1, LOC100271832, LCN8, NSUN4, CKLF, KAT2B, SELENOI, NME6, NAXE, ACOT7, MYH16, LOC100134868, CHRND, MYCBP2, HOXA11-AS, CASZ1, OGDHL, GMEB2, HMOX2, DLG5,
GPS1, H2AC2P, GNB2, ACD, ANKRD13D, PJA2, MSANTD4, ANAPC2, CEP126, MIR4466, ANXA3, PDPR, GOLGA5, CIMAP3, CDC42EP1, LRRC14, LSM4, IFIH1, NOXO1, CYTH3, PRKAG3, PLEKHG5, MYO7A, MACIR, ELOF1,
GPD2, DHRS13, IFI44L, FTX, ACTR5, INSIG2, DAB2, PRICKLE2, NOL8, MZT2A, NEK10, GPR55, ARL3, CDK12, GLUL, LRP12, EXOC3L2, BRCC3, SHISAL2B, CR1L, GPRASP1, FBRS, OAZ1, EIF4EBP2, MRPL14,
BCRP2, MSTO2P, PADI6, MIR675, C14orf39, NACA, IFTAP, CACNB2, PPM1B, P3H4, NAA20, GLDC, DPM2, AGPAT1, KIRREL1, FKBP8, ICA1L, CENATAC, MKRN3, PHOSPHO2-KLHL23, MIR199A1, ECH1, GTF2H2C, NLRP8, CHCHD3,
PCOLCE2, COL6A2, A2ML1, INSYN2B, AGBL3, CFAP46, DENND2D, DOK6, LOC100507140, MIR1247, EPPIN, LINC02902, AFF4, ANKRD36B, PCGEM1, KIF2C, PHF23, NAA40, CYP2W1, NPAS4, FDPS, AP2B1, ACYP2, MIR639, DHRS11,
PKD2, BKGD, ACTL7B, KATNB1, MIR2277, POLR2I, ARG2, CADM3, LMNTD2, GPSM2, FAIM, CPXM1, IGFBP5, LOC153684, ALAS1, LEFTY1, MYOF, MTAP, IFNLR1, KLHL8, PPARD, CCT4, MCM5, CDC42BPG, ODAD2,
NKX2-6, DPYSL5, CEBPD, CD1B, FERMT1, GPALPP1, FMNL2, MED22, MRPL22, INO80E, HASPIN, GAB2, CAVIN3, INSL6, LZTR1, AHSA1, ESD, GANC, GIPC1, GATB, PDGFRL, BUB1B, DCAF15, GDF1, PROSER2,
GOSR1, LDAH, GOT2, ABTB1, LONP2, LOC728024, ADGRE2, LOC100507501, NCKIPSD, HPRT1, FN1, MIR148B, CCDC63, NHLH2, GLIPR1L2, EBI3, PCSK5, ETV2, CIMIP2C, MIR4489, CARTPT, ARFGEF1, ID3, PRODH, LOC643387,
ARHGAP40, CCNK, NR4A3, CAB39, PARP9, MLLT10, SLC67A2, CPSF7, COL23A1, KLK15, LOC100507156, ACP2, ARHGAP44, KIF1B, CCDC110, ERCC1, NSUN2, DNAJC17
